Organism: Homo sapiens
Source: Harmonizome dataset DISEASES Text-mining Gene-Disease Association Evidence Scores 2025
Set type: disease
Association: gene-disease associations from automated text-mining of biomedical literature
Measurement: association by text-mining

Genes (1605):
INS, GCG, DPP4, GLP1R, SLC5A2, ABCC8, POMC, SI, MGAM, KCNJ11, GIP, SST, IGF1, PPY, GCK, ALB, INSR, SLC2A2, IGF2, SLC5A1, SLC2A4, LEP, GHRL, GCGR, G6PC3,
G6PC2, GPT, IAPP, ACE, ADIPOQ, IL6, PPARG, GHRH, REN, NPY, CRH, ACADVL, PRL, AKT1, PPARA, TNF, SLC2A1, IL1B, SLC37A4, PYGL, IGFBP3, AGRP, GAST, IRS1, CRP,
PPARGC1A, SLC2A3, HNF1A, MTOR, PCK1, PYY, PYGB, TRH, CSH1, FFAR1, PYGM, CSH2, PC, SLC16A1, MEN1, CPT2, HADHA, PCK2, GH1, UCP2, FOXO1, AGL, HBA1, FGF21, ACADM,
HBA2, HADH, ETFDH, SLC30A8, AVP, IRS2, CKB, CKM, CKMT1B, CKMT2, SLC22A5, SIRT1, HCRT, AMY2A, GIPR, KCNA3, SLC25A20, SLC30A10, FOS, GYS2, OXT, AGT, GPT2, RBM8A, GHSR,
CHGA, SREBF1, HAO1, CPT1A, PTPRN, NEUROG3, SCT, PRKACA, GCKR, HIF1A, PRKACG, ACTB, PRKACB, HMGCL, MC2R, SIRT6, CREB1, PIK3CA, PHKA2, LEPR, SSTR2, PAX4, CYP3A4, IL10, ETFB,
EPO, F2, GLUD1, PIK3CG, PIK3CB, GAD2, CYP2C9, IGFBP1, PIK3CD, NKX6-1, GHR, PGM1, LPL, IFNG, PDX1, CRTC2, PXDN, GAPDH, VIP, PXDNL, BDNF, AMY1B, NEUROD1, AMY2B, IL1A,
NR5A1, TGFB1, GH2, HMGCS2, CDKN1C, FOXA2, HNF4A, UCP1, PTH, CASP3, KCNJ8, GNRH1, IGF1R, MC4R, MLXIPL, GPR119, H6PD, KCNQ1, PIK3C3, ACADL, DNAH8, CCL2, F3, CD36, FBP1,
RETN, LIPE, FAP, AKT2, PCSK1, APOB, PKM, CCK, BCL2, NKX6-2, PTPN1, SERPINE1, RETNLB, ATP4A, TLR4, SCARB1, ATP12A, PPIG, GSK3B, RAPGEF4, JUN, APOE, HADHB, HESX1, SSTR5,
GPX5, ACADS, GPX3, ETFA, NR3C2, PDK4, SCARB2, NR3C1, GPX6, GPX2, GPX7, GPX8, CD4, SYP, CYCS, NPPB, TCF7L2, PCSK2, HMGCR, NOS3, G6PD, PPARD, TP53, IDE, NR1H4,
HSPA5, CD8A, DGUOK, LHX4, EDN1, SIRT3, STK11, SLC25A13, MBOAT4, ICAM1, SLC16A7, TH, PHKB, TXNIP, CYP2C8, PHKG2, PROP1, TBC1D4, STAT3, UCN3, SLC2A5, HMOX1, AKR1B1, VCAM1, RPS6KB1,
SLC5A11, APP, ADCYAP1, NAMPT, DPP8, ADRB2, CXCL8, ALDOB, PNPLA2, DYNC1I2, ATF6, MAPK3, CARTPT, ESX1, ENO2, CACNA1C, ACE2, PFKM, SLC2A12, MPV17, XBP1, LDHA, GYS1, GAL, NR0B1,
PLAT, PNLIP, FASN, NKX2-2, NFKB1, MAOA, MAOB, SLC2A8, FOXO3, POU1F1, SLC17A6, ACOX1, PMM2, GBE1, SERPINA6, DPP9, GHRHR, IGFBP2, MPI, RFX6, CS, IL2, CACNA1D, TSC2, AFP,
ERN1, CSF3, NTS, MLN, ESR1, DBH, CD34, ACLY, OXCT1, TBX19, MAFA, NR1D1, NPPA, FGF2, WFS1, PIK3C2A, BGLAP, NFE2L2, EIF2AK3, LHX3, IL18, TAC1, PNMT, MLYCD, SLC22A1,
XDH, BCS1L, EGF, PFKFB3, CRY1, CALM3, CTNNB1, CFTR, HK1, MMP9, MMEL1, PMCH, CYP2D6, PER2, SHBG, KISS1, PTEN, GK, SELE, TXN, SIRT4, IL4, TAS1R3, IGF2R, HMGCS1,
SLC5A4, VWF, KCNH2, CALML3, CALML6, FGF7, GK2, CALML5, CALML4, TNFRSF10A, ACACA, CLOCK, TFAM, CPT1C, GPR142, SIRT2, TPO, FABP4, MYC, BAX, KLB, SLC47A1, CPT1B, MME, GSR,
MB, SLC16A4, SLC16A3, FGF8, SCD, FGF10, PAX6, NGF, HP, GPBAR1, HMGB1, APOC3, HSD11B1, TAS1R2, TRPM4, EIF2S3, FFAR4, FGF4, SSTR1, CYP21A2, UCP3, ADRB1, HSD11B2, LDLR, ADRB3,
PTGS2, PTF1A, NAGS, DDIT3, FGF23, SIRT5, LOX, PLG, CASP1, FGF18, CYP2C19, MTNR1B, FGF17, SRC, ATG7, FGF16, RAPGEF3, RPTOR, FGF20, GLUL, SOCS3, GOT2, FGF9, FGF22, MYH14,
FGF6, NAB2, NOS1, NLRP3, FGF5, ATF4, TLR2, HSPA4, TTR, TANGO2, FGF3, SLC9A3, POLG, KLF11, APOA1, SIRT7, IVD, EPAS1, PHKA1, ACHE, BCHE, GFAP, HNF1B, TNFRSF25, STAR,
CYP7A1, BECN1, ACAT1, TG, CDKAL1, FN1, SOD2, S100B, KNG1, AGER, CAMKK2, ACOX3, IFNA1, MRAP, ARRB2, ULK1, CST3, KHK, CAV1, SREBF2, PECAM1, ARRB1, PCSK9, ACAD9, KL,
GLIS3, STAP2, AKT3, ISL1, IL17A, OCLN, LEAP2, CRY2, SELP, KAT2B, INSM2, FOXP3, UQCRC2, PANK1, XPR1, EGFR, UQCC3, SLC1A2, FFAR2, UQCRB, KAT2A, AVPR1B, DDC, CRHR2, MAFB,
CYP11A1, CREM, FGF19, MAPK8, RBFOX3, ESR2, KIT, CYP2E1, NNT, CYP1A2, GCDH, TAAR2, CRHR1, TRMT10A, CP, PLIN1, NUDT10, TOR1A, EHHADH, JAK2, TJP1, ECHS1, PPARGC1B, CYBB, BDH1,
CCND1, SERPINA7, SLCO1B1, KDR, MC3R, HMCES, H3-4, H3C12, CD99L2, H3-5, CXCL10, DGAT1, TGM2, KLF15, CTLA4, ARNT, H3C13, RYR2, H3-3B, MTTP, ATG5, GRP, EIF2AK2, CEBPA, FGF1,
NOX4, ACSS1, IDH2, PTPRC, HSP90B1, ACO2, KDM6A, SLC22A2, CD99, ARX, SERPINC1, STAT6, ACAA2, GLP2R, NUCB2, ACAD8, KMT2D, CPE, SLC29A4, GNAQ, SLC47A2, SOX3, FFAR3, HK2, ITGAM,
SERPINA1, AAAS, PDK2, FLT1, FNDC5, ABCA1, GJD2, NR0B2, NR1I2, ABCB11, IKBKB, HSP90AA1, SLC7A1, ADIPOR1, BCL2L1, KEAP1, PLAGL1, MAGEL2, NTRK2, HDAC9, HLA-DRB1, PDYN, HAMP, GYG1, PARP1,
SLC1A3, SUCLG1, TRPM5, MFN2, HLA-DQA1, SDHB, SLC25A12, PGF, RPS6KB2, TNNI3, CXCL12, KCNJ2, AIF1, SIM1, GPD2, LCN2, AGTR1, ANGPTL4, MAPT, PITPNA, LIPC, NFKBIA, DNM1L, EIF2S1, CRAT,
TFRC, GPI, COX4I1, EGR1, HSP90AB1, ANGPT2, ONECUT1, CASP9, BACE1, MYD88, EP300, ACACB, CHAT, HPRT1, BTD, TTN, HGF, JPH2, JPH1, ADIPOR2, PAPPA, HCRTR1, GLB1, VIPR2, GDNF,
CLDN5, FURIN, RBP4, MPO, LRBA, HCAR1, CYP2B6, FAH, NPY2R, GJA1, UGT1A9, SLC9A1, CTRB1, ASS1, NPAS2, PFKFB2, DGAT2, VIPR1, TRPV1, ANGPT1, PCCB, PIK3R2, CD68, TBC1D1, NOS2,
GPD1, SDHAF3, CSF2, FOXO4, OTX2, SLC5A9, APPL1, RHEB, APLN, PLIN2, MAP3K5, NES, LAP3, SDHA, NTRK1, SHC1, SOD1, PTHLH, NCOR1, FABP1, VDAC1, FTO, STAT5B, PDK1, ARG1,
ACO1, SERAC1, IFNA13, SLC30A3, IL13, PGK1, CASR, SCN5A, CDKN2A, SLC5A10, IFNA14, CCL5, IFNA5, IFNA16, IFNA21, IFNA8, IFNA7, IFNA10, CCN2, IFNA6, IFNA4, SNCA, CMC2, SLC2A6, FGFR1,
ACADSB, IFNA17, SLC18A2, FOXA3, CYP19A1, MMP2, CDK5, CD274, IFNA2, ITPR1, MSTN, SORD, SLC2A14, RYR1, FOXO6, UGT2B4, PHOX2B, DUOX2, TAS1R1, ANXA5, PRDM16, DNAJC3, FOXA1, UQCRFS1, IER3IP1,
PNPO, CCL3, IDH1, LPIN1, HDAC3, CD40LG, PFKFB1, GNAS, NCAM1, CTRB2, ESRRA, KCNB1, ALDH7A1, OPRM1, PCNA, ACAA1, ENG, UCN, EIF2AK4, GRB10, CELA1, GSK3A, WWOX, MNX1, ACSL1,
PINK1, DUOX1, B2M, AMH, TEK, ANGPTL8, SMAD3, PRLR, ADK, EIF4EBP1, HHEX, MRPS2, GALK1, KCNH6, KRAS, IDUA, UGT1A4, UGT1A6, SOST, ADORA1, SUCLA2, CYP17A1, ITPR3, GPER1, SLC27A1,
MMUT, OGA, ALG3, SLC12A2, ENTPD2, CXCR4, PIK3R1, THBD, CACNA1A, SLC6A4, NQO1, CELA3B, UGT1A1, NIT1, MAF, SPP1, DRD2, FBP2, ERBB2, AHR, MCU, PANK3, NBAS, NF1, BCKDHB,
PCCA, GRIN2B, FOXM1, PFKL, TGM1, MGAM2, HYOU1, UGT1A8, ABCC9, RPS6, BLK, SLC35A2, SQSTM1, SMAD9, SLC38A4, RUNX2, PPIF, FBXO32, GAD1, SHH, F7, PER3, UGT1A10, SLC19A2, BNIP3,
GLS2, STAT1, PKLR, ZFP57, DLK1, FLAD1, SIK1, CDH1, RICTOR, UGT1A7, SOX9, SSTR4, CASP8, CD40, PDGFRB, IMMT, TTC19, FGD1, TNFSF11, IFNB1, SIK2, PROKR2, ELN, CCKAR, NRF1,
CNR1, KCNE1, ABCB1, ABCG2, EGLN1, ADM, SLC2A7, PDHA1, SYN1, ATF6B, CANX, CALR, MFN1, GYG2, UGT2B7, APOA2, CYP11B1, CPS1, ALG6, PNPLA3, GATA4, ELOVL6, CCL28, LYRM7, HTR1A,
NDUFA9, DNMT1, KCNE2, CREBBP, BCL2L11, CA5A, KCNJ1, SLC2A9, GRIN2A, CD44, KCNK3, ATM, AIRE, TAT, PITPNB, CIDEC, MEST, IGFBP6, TMPRSS2, KCNA7, DNTT, STXBP1, POTEF, PDP2, GDF15,
NR1H3, CHN2, GALT, CREB3L3, CCND2, CACNA1E, SSTR3, VAMP2, FH, KCNQ2, HIF3A, SLC22A4, IL5, PRKAG2, GAA, PRKCA, TSHB, RHOA, TNFRSF1A, RABIF, FGF13, DLG4, UGT1A3, LTF, STAT5A,
CDH5, ADRA2A, OXTR, FABP3, CTRC, CEBPB, PDGFRA, KISS1R, OGT, AASDH, NSD1, ABHD5, TRMU, TKT, PTPRN2, SCN1A, GLS, APOC2, OTC, IGFBP5, CIDEA, NR4A1, SOX2, TWNK, FIS1,
PPTC7, SGK1, GFPT1, DOLK, LGALS4, GATA6, ENO1, SLC25A32, MDH2, NCF1, PROCR, IDO1, PAH, HCAR2, STC1, CCL4, GLI2, ORM1, CYP11B2, SLC52A3, LMNA, BTC, ALG2, TKTL1, SDHC,
IL2RA, IL7, C3, TXNRD2, PTPN22, SLC25A22, PRKAA2, TRAT1, PAPPA2, TAAR1, ITLN1, MRAP2, HDAC1, TKTL2, PANX1, PANK2, TXN2, DIO2, TAC3, HSD3B2, GAMT, ASPG, ADA, NDUFS4, FASLG,
HKDC1, HDAC4, SNAP25, BRAF, UCN2, NDUFB8, UGT1A5, P2RY12, AHSG, COX4I2, GABARAPL1, ATF3, CNTF, POU5F1, PRKCZ, FCGR3B, SUOX, ACSS2, SLC5A6, ALPL, RRAGA, CDK4, UGT2B10, PHGDH, PFKFB4,
MTHFR, TIMP1, SLC38A2, HSD17B10, ERN2, MAP1LC3B, MBP, UGT2B15, HTR2C, CDKN1A, ERO1A, RELA, RET, SLC52A1, SAG, STX1A, TGFA, SERPINA12, ABCC2, STRADA, MAPK1, TSC1, PHKG1, KLF4, AQP2,
ABCG1, CXCL1, UGT2A3, CYP8B1, BCKDHA, DCX, FCGRT, NKRF, SLC27A4, CETP, UGT2B11, PSEN1, TNFRSF11B, FCGR3A, SLC22A3, PRKG1, RHO, HRAS, MLNR, UGT2A2, UGT2B28, DPP7, PDE3B, MLXIP, HTR2A,
IL1R1, IL1RN, DDIT4, GPAM, ADCYAP1R1, TBP, HSPB3, KRT76, PPP1R3C, TPH1, HTT, NR1I3, AGPAT2, PGAM2, EIF4E, GNAT3, PCSK4, ORM2, MYOD1, ITGAX, PDCD1, THY1, RASA1, ARG2, ALDH5A1,
OGDH, CCR2, AMPD1, CDKN1B, SLC6A2, SLC27A2, CEBPD, SLCO6A1, PLEK, HLA-DQB1, SLC22A8, ALG12, NT5E, EPM2A, PRKCB, TLR9, ODC1, PLEK2, CISH, RIC8B, PTPN2, ATG12, GPRC6A, CD80, PON1,
MECP2, FGFR4, EPOR, UGT2B17, SLC19A3, CEL, CHGB, SLCO1A2, BCL2A1, TIGAR, FABP5, SLC10A2, SCO2, TRPA1, ADCY5, BSCL2, EIF5B, GRB2, MYOG, MCL1, PPIA, CD86, UCHL1, KCNJ10, KCNK10,
SLC2A11, WT1, PGR, HSPA1B, SMAD2, SDHD, UGP2, MYH6, CAV3, MBTPS1, SNRPN, INSIG2, SLC12A5, MLST8, COMT, MAP2K1, CALCR, ALDOA, MAP1A, REG3A, PTPN11, TREH, SLC25A1, CYP1A1, PRKCE,
HSPA8, LRP2, IGFBP4, MC5R, ESRRG, THBS1, CD19, TFEB, ALDH18A1, TALDO1, KRT19, EGLN2, COX10, DLD, PRKAB1, PTS, HTR2B, MCEE, GUSB, TBL1X, NDUFS2, CBS, DECR1, DNAJB1, MMADHC,
TNNT2, STBD1, AMPD2, IGFALS, GABARAPL2, MGLL, HAVCR1, EGLN3, NFE2, CAPN10, IDO2, CFD, LGALS3, IL15, SCN2A, CACNA1H, CACNA1S, PHLDA2, YY1, TRIM63, ALPI, PDP1, APOA5, NR5A2, RARRES2,
AR, ABCB4, PRKD1, CAMK4, SLCO1B3, APOM, PPP1R3A, CXCL9, SLC25A15, MPC2, MT1E, ATG13, PRSS1, SLC16A2, MFF, SLC25A14, ELOVL3, NOX1, CEACAM5, AMPD3, NR2C2, TYR, UROD, AVPR2, SLC15A1,
CCNL2, ALPP, KCNK9, INSIG1, GFPT2, EDEM1, CTBP1, PDE5A, PTGS1, MDM2, SLC2A13, BCKDK, AP1S2, CA4, GRIA1, SPINK1, YAP1, SORCS1, MAPK14, DMXL2, SCN9A, ASL, LTA, LOC112694756, CD28,
XIAP, MRC1, SLC1A1, INPPL1, MC1R, NCOA3, CYP27A1, SLC6A3, HSD3B1, CX3CL1, COPA, AKT1S1, TOMM20, TMEM70, CDKN3, STUB1, CFAP126, SLC52A2, PGP, CAB39, NPY1R, UQCC2, EDNRB, PDGFB, GRIP1,
CSN3, DNMT3A, PGK2, FBXO8, SIK3, PRKN, SP1, DYRK1A, CALB1, ACSL5, MBTPS2, PGAM1, TRPC5, SLC32A1, CAMK2G, IKBKG, HK3, ATRX, EDN3, LRP1, SLC7A5, VEGFB, SMAD4, SLC16A14, PENK,
PGD, SLC27A5, GATM, SLC5A3, BMP4, MCHR1, H2BC21, SOCS1, CACNA2D1, ELANE, PRKAR1A, TRPC3, MAP1B, CISD2, DAXX, CALB2, PPP2R5D, PPP1R3B, PRKAA1, IL22, MIF, VHL, GALP, ENPP1, NDN,
IRS4, SELL, MRPS22, ASNS, BCAT2, SOX17, CTRL, PDPK1, AANAT, AGPAT5, LPA, SYT7, SESN2, CDK2, DHCR7, CCKBR, RPS6KA1, EIF2AK1, TLR3, IGF2BP2, PRF1, GLRX, JUND, CACNA1B, RB1CC1,
SLC1A5, B3GAT2, PREP, SLC17A7, PF4, BMP7, ALPG, NOCT, ACSF3, ABCG5, NPY5R, ANO1, SLC25A36, GPC3, GSDMD, NLRP1, MPC1, CYP7B1, RXRA, SURF1, MCCC1, BMP2, GPX4, KCNK16, GZMB,
EFNA5, ABCC4, CYP2A6, TRIB3, HLCS, COL1A1, GPC4, ANGPTL3, TSHR, ATP6AP1, CTSB, PIR, ATAD1, ALG8, APAF1, REL, CLU, NUBP2, ANO4, GPR39, TRPC4, KCNJ5, NTF3, CTCF, MET,
ZC4H2, DEPTOR, SLC10A1, SUCLG2, SLC38A5, LRP5, CD59, MAT1A, TRPM7, VEGFC, SCN8A, F9, ELAVL1, CLDN1, HSPB1, CA1, PROK2, UQCRC1, THRB, SLC12A1, CALM2, DIABLO, BIRC5, CD300C, SLC25A11,
ALMS1, TRAF6, RARS2, SELENOP, VLDLR, NPPC, SLC22A12, MMAA, RRM2B, CDC123, PLIN5, AMBP, DHFR, TPI1, ENTPD1, A2M, SCN1B, ATG3, NRP1, CXCR3, HBB, MAPKAP1, NLRC4, OLR1, CYBA,
CD38, WDR20, SLC25A27, TBR1, CDK1, ERVW-1, ADAM17, GRIK5, FLT4, TRPC6, CD163, HDC, TSPO, CCL11, ARRDC4, SRY, GFM1, GZMA, SAA1, IL7R, CYP3A5, TK2, CDC42, SH2B1, ALG1,
VCL, CHD7, GYPB, PDK3, MMACHC, EGFL8, ABL1, RORA, GCLC, CAVIN1, CPA1, IRF3, SLC25A4, PRSS58, LAMP2, BHLHE40, DMD, HBEGF, NMU, FSHB, GPIHBP1, SMN1, HIBCH, NCOA1, SHOX,
KLF14, POLG2, SNAI1, MRPS34, TERT, CDK5RAP3, PARK7, CTSS, TRHR, HRH2, E2F1, HPD, CCR5, CDKL5, HSPA9, SOS1, HBD, UQCRQ, OPN4, KCNA5, NANOG, PRKAG3, INSM1, MRPS23, UQCC1,
SAA2, LIPA, KLF9, PSMD5, IL33, ME1, TMEM11, ECI1, NR2F2, ATP2A2, DPP6, NMNAT1, SLC5A8, NDUFS1, TRIM8, DICER1, TCHP, SLC17A8, NKX2-1, MAP2, APLNR, LCMT2, SCN4A, NPHS1, SLC67A1,
ACP5, PF4V1, LDHC, LRTOMT, SLC25A19

Gene list: Hypoglycemia
